Organism: Rattus norvegicus
Source: Alliance of Genome Resources disease annotations
Evidence codes: IEA electronic annotation

Associated genes (4):
- Fn1 (fibronectin 1): marker via orthology, IEA based on FN1 (Hsa)
- Gnaq (G protein subunit alpha q): implicated via orthology, IEA based on GNAQ (Hsa)
- Mmp2 (matrix metallopeptidase 2): marker via orthology, IEA based on MMP2 (Hsa)
- Mmp9 (matrix metallopeptidase 9): marker via orthology, IEA based on MMP9 (Hsa)

Disease: Sturge-Weber syndrome
A vascular disease characterized by intracranial vascular anomaly, leptomeningeal angiomatosis, facial cutaneous vascular malformations, and glaucoma that has material basis in somatic mutation in the GNAQ gene on chromosome 9q21.2.
Identifier: DOID:0111563
Synonyms: angiomatosis oculoorbital-thalamic syndrome; encephalofacial angiomatosis; encephalofacial hemangiomatosis syndrome; encephalotrigeminal angiomatosis; fourth phacomatosis; leptomeningeal angiomatosis
Parent terms: is a hemangioma; is a Neurocutaneous Syndromes; is a Angiomatosis
